# Paul-Chao neurodevelopmental syndrome

Organism: Caenorhabditis elegans
Source: Alliance of Genome Resources disease annotations
Evidence codes: IEA electronic annotation

An autosomal dominant intellectual developmental disorder characterized by global developmental delay, delayed walking, variably impaired intellectual development, and poor or absent speech that has material basis in heterozygous mutation in the PPFIA3 gene on chromosome 19q13.

Associated genes (1):
- syd-2 (Liprin-alpha): implicated via orthology, IEA based on PPFIA3 (Hsa)

Identifier: DOID:0070823
Synonyms: INTELLECTUAL DEVELOPMENTAL DISORDER WITH IMPAIRED SPEECH, DYSMORPHIC FACIES, AND BEHAVIORAL ABNORMALITIES; NEDPACH; PPFIA3-RELATED NEURODEVELOPMENTAL DISORDER
Parent terms: is a autosomal dominant intellectual developmental disorder; is a syndrome
